GO term: regulation of reticulophagy
Species: Rattus norvegicus
Database: Gene Ontology annotations
Description: Any process that modulates the frequency, rate or extent of reticulophagy.
Identifier: GO:0140500
Synonyms: regulation of autophagy of the endoplasmic reticulum; regulation of autophagy of the ER; regulation of endoplasmic reticulum autophagy; regulation of ER autophagy; regulation of ER-phagy
Parent terms: is a regulation of macroautophagy
Regulates: regulates reticulophagy
Child terms with annotated genes: positive regulation of reticulophagy (3)
Aspect: biological process
Evidence codes: ISS sequence or structural similarity

Genes annotated directly (1):
- Nat8b (N-acetyltransferase 8B): involved in, ISS

Further genes annotated to more specific terms (3):
Cdk5rap3, Ufl1, Ddrgk1
